GO term: COPII-coated ER to Golgi transport vesicle
Species: Aspergillus nidulans FGSC A4
Database: Gene Ontology annotations
Description: A vesicle with a coat formed of the COPII coat complex proteins. The COPII coat complex is formed by the Sec23p/Sec24p and the Sec13p/Sec31p heterodimers. COPII-associated vesicles transport proteins from the rough endoplasmic reticulum to the Golgi apparatus (anterograde transport).
Identifier: GO:0030134
Synonyms: COPII-associated ER to Golgi transport vesicle; COPII-associated vesicle; COPII-coated vesicle
Parent terms: is a coated vesicle
Child terms with annotated genes: ER to Golgi transport vesicle membrane (10)
Aspect: cellular component
Evidence codes: IBA biological aspect of ancestor; IEA electronic annotation

Genes annotated directly (3):
- ANIA_10724 (putative COPII vesicles protein Yip3): located in, IEA
- ANIA_05127 (SNARE domain- containing protein): located in, IEA
- sly1 (syntaxin-binding protein): located in, IEA

Genes annotated directly: is active in, IBA | located in, IEA (4):
ANIA_01154, ANIA_02738, ANIA_05788, erv25

Genes annotated directly: is active in, IBA (8):
- ANIA_10313 (Got1 family protein)
- ANIA_07679 (endoplasmic reticulum-Golgi intermediate compartment family protein)
- ANIA_06628 (protein transporter YIF1)
- ANIA_06307 (legume-like lectin family protein)
- ANIA_08194 (emp24/gp25L/p24 family protein)
- ANIA_05195 (cornichon family protein)
- ANIA_07302 (putative lectin family integral membrane protein)
- ANIA_04446 (emp24/gp25L/p24 family protein)

Further genes annotated to more specific terms (10):
ANIA_00706, ANIA_01973, ANIA_03080, sar1, sec13, sec16, sec23, sec24, sec31, vma21
